Compound: PD148360
Species: Homo sapiens
Database: Probes & Drugs

Targets (7):
- FTL (ferritin light chain): biochemical pActivity 4.5
- GAA (alpha glucosidase): biochemical pActivity 4.3
- NPC1 (NPC intracellular cholesterol transporter 1): biochemical pActivity 5.5
- KDM4E (lysine demethylase 4E): biochemical pActivity 4.4
- RORC (RAR related orphan receptor C): biochemical pActivity 5.0
- RAB9A (RAB9A, member RAS oncogene family): biochemical pActivity 5.5
- HPGD (15-hydroxyprostaglandin dehydrogenase): biochemical pActivity 4.45
